# DB3

Organism: Caenorhabditis elegans
Source: Alliance of Genome Resources curated wild-type expression

Ventral cord motor neurons, innervate dorsal muscles

Genes expressed here (38):
- ace-2 (Carboxylic ester hydrolase): (Nematoda Life Stage, in situ reporter) PMID:26705699
- acr-2 (Acetylcholine receptor subunit beta-type acr-2): (Nematoda Life Stage, in situ reporter) PMID:33378642
- acr-5 (Acetylcholine receptor subunit alpha-type acr-5): (Nematoda Life Stage, in situ reporter) PMID:33378642
- ceh-100 (Homeobox domain-containing protein): (L4 larva Ce, expression assay) PMID:32814896
- ceh-13 (Homeobox protein ceh-13): (L4 larva Ce, in situ reporter) PMID:32814896
- ceh-18 (Homeobox protein ceh-18;POU domain protein): (L4 larva Ce, in situ reporter) PMID:32814896
- ceh-20 (Homeobox protein ceh-20): (L4 larva Ce, expression assay) PMID:32814896
- ceh-21 (Homeobox protein ceh-21): (L4 larva Ce, in situ reporter) PMID:32814896
- ceh-30 (Homeobox protein ceh-30): (L4 larva Ce, in situ reporter) PMID:32814896
- ceh-38 (Homeobox protein ceh-38;One cut domain family member): (L4 larva Ce, in situ reporter) PMID:32814896
- ceh-39 (Homeobox protein ceh-39): (L4 larva Ce, in situ reporter) PMID:32814896
- ceh-41 (Homeobox domain-containing protein): (L4 larva Ce, in situ reporter) PMID:32814896
- ceh-44 (Homeobox protein cut-like ceh-44): (L4 larva Ce, expression assay) PMID:32814896
- ceh-48 (One cut domain family member): (L4 larva Ce, in situ reporter) PMID:32814896
- ceh-58 (Homeobox domain-containing protein): (L4 larva Ce, expression assay) PMID:32814896
- ceh-74 (Homeobox domain-containing protein): (L4 larva Ce, in situ reporter) PMID:32814896
- ceh-82 (Homeobox domain-containing protein): (L4 larva Ce, in situ reporter) PMID:32814896
- ceh-88 (Homeobox domain-containing protein): (L4 larva Ce, in situ reporter) PMID:32814896
- ceh-89 (Homeodomain-only protein): (L4 larva Ce, expression assay) PMID:32814896
- cfi-1 (AT-rich interactive domain-containing protein cfi-1): (Nematoda Life Stage, in situ reporter) PMID:28677525
- cho-1 (High-affinity choline transporter 1): (Nematoda Life Stage, in situ reporter) PMID:26705699
- cnd-1 (Neurogenic differentiation factor 1): (Nematoda Life Stage, in situ reporter) PMID:32601060
- crim-1 (Cysteine-rich motor neuron 1 protein;Cysteine-rich motor neuron 1 protein-like): (Nematoda Life Stage, in situ reporter) PMID:17869238
- dbl-1 (Protein dbl-1): (Nematoda Life Stage, in situ reporter) PMID:9847238
- exc-7 (RRM domain-containing protein): (newly molted young adult hermaphrodite Ce, expression assay) PMID:32550450
- flp-3 (TPLGTMRF-amide): (dauer larva Ce, in situ reporter) PMID:33378642
- lin-39 (Homeobox protein lin-39): (L4 larva Ce, in situ reporter) PMID:32814896; (Nematoda Life Stage, expression assay) PMID:31902393; 1 more
- lin-41 (Protein lin-41): (Nematoda Life Stage, expression assay) PMID:35622497
- nsy-7 (Transcription factor nsy-7): (L4 larva Ce, in situ reporter) PMID:32814896
- ptl-1 (Microtubule-associated protein): (Nematoda Life Stage, in situ reporter) PMID:18807071
- unc-129 (BMP-like protein unc-129): (adult Ce, in situ reporter) PMID:28677525; (Nematoda Life Stage, in situ reporter) PMID:9685266; 1 more
- unc-17 (Vesicular acetylcholine transporter unc-17): (Nematoda Life Stage, in situ reporter) PMID:26705699
- unc-3 (Transcription factor unc-3): (Nematoda Life Stage, expression assay) PMID:31902393
- unc-62 (Homeobox protein unc-62): (L4 larva Ce, in situ reporter) PMID:32814896
- unc-8 (Degenerin unc-8): (Nematoda Life Stage, in situ reporter) PMID:33378642
- vab-3 (Paired box protein 6 homolog): (L4 larva Ce, in situ reporter) PMID:32814896
- vab-7 (Homeobox protein vab-7): (L4 larva Ce, expression assay) PMID:32814896; (Nematoda Life Stage, immunohistochemistry) PMID:11861469
- zfh-2 (Zinc Finger and Homeobox;Zinc finger homeobox protein 4;Zinc finger protein): (L4 larva Ce, expression assay) PMID:32814896

Identifier: WBbt:0004844
Parent terms: is a DB neuron; is a ventral cord neuron
